Organism: Homo sapiens
Source: ChEA3 tissue library, all tissues
Content: genes co-expressed with the factor in samples of this tissue

Co-expressed genes (300):
ECEL1P1 ALKBH6 GAGE12B PSD UCKL1 SAC3D1 IPO8P1 YDJC PGLS BRSK1 ASPNAT CALM3 TMSB10P1 PDZD4 ADAM11 MAP3K10 DLG4 SYNGR1 CA11 HCN2 PRKAR1B STMN3 HLA-DRB8 NCDN RPS12P28
FBXL16 SLC22A17 RP11-221H10.2 NCS1 NISCH ADGRB2 MAPK8IP1 SEPTIN5 MAPK8IP2 SNCB AC020983.5 NRXN2 SLC25A23 KIF1A KCNQ2 FAIM2 PACSIN1 KCNJ9 LRP3 PDXP MZT2B GRIN1 JPH3 DNM1 PHYHIP
SULT4A1 PPP1R3F KCNH3 SYN1 FAM163B PPFIA3 RPS12P27 RP11-259F16.3 LMTK3 RPL7AP7 TNFRSF10A CPLX1 STUB1 TMEM151B CTB-47B8.1 CASKIN1 BTBD2 SLC8A2 SLC17A7 KLC2 VAMP2 RAB3A RP11-454H13.1 RP5-1187M17.10 THRA
SYP CEND1 SPTBN4 KCNJ4 EEF1B2P4 CPLX2 ABHD8 KIF5A CALHM6 PNMA8B FBXL19 ATP1A3 APRT RNF187 DIRAS1 GDI1 CADM3 SLC25A22 CAMK2A GIT1 SCAMP5 OLFM1 TPPP RP4-595K12.1 PALM
NRGN SNPH PPP2R2C GNAO1 AGAP2 ADGRL1 DIPK1B LYNX1 STX1B RP11-534L20.4 EEF1B2 CAMK2B TMEM59L CHRM1 HPCAL4 RIMS3 SYN2 CRTC1 ZNF358 LRRC4B RUNDC3A RAC3 NGEF NYAP1 LGI3
B3GAT1 APLP1 ZNF837 MTSS2 GABRD AGAP3 DNAJB2 HPCAL1 PCSK1N NPTXR RPS10P27 CABP1 SH3GL1P2 COX7CP1 APBB1 MAP1A DGKZ CLSTN3 GABBR1 TUBB4A HPCA CERS1 SLC12A5 ABCA2 PAQR6
IQSEC3 PODXL2 CTB-88F18.3 B4GALNT4 AVP RAB6B RBM42 SBF1 DUSP8 PLEKHB1 ARHGEF25 MAPRE3 BAALC YWHAH RP11-365F18.1 CACNG7 TLE5 SNAP25 FBXO41 MGAT5B C1QBP ATP6V0C UBE2M CTXN1 SCN2B
CLIP3 STXBP1 MBOAT7 RPH3A KLHDC3 MAPK8IP3 AC255361.1 ARL6IP4 PRKCZ NLGN2 DDN NDRG2 RITA1 KNDC1 CCK ASPHD1 RNF208 FAM131B PGM5P4 APBA2 SV2A RPL37AP8 MEGF8 STX1A TMEM151A
CDK5R2 TOLLIP PIP5K1C UNC5A B4GALT2 SLC6A7 MRPL41 CHD5 CALY CCDC106 SLC25A6 CPNE6 RAPGEF4 RPL12P29 TSEN54 MAZ NAPRT MRPL4 MTURN KCNT1 RILP TSPYL2 PHF24 SF3A2 MAPT
ACAP3 VSNL1 CHN1 DEXI NSMF NDRG4 RP11-57C19.2 CAMK2N1 ANKRD24 ADCY1 CCDC85B PRRT1 B4GAT1 IFRD2 SLC6A17 PIANP CAMKK2 ARHGEF4 DLGAP3 KCNC1 BRSK2 RP11-941H19.1 COPZ2 ATP6V0E2 PKD1
MBD3 UNC13A CNTNAP1 BSN SCAF1 RAB11B KIF3C IGSF8 NKX2-3 C11orf68 RAP1GAP PRSS57 TRBV28 JPH4 AIFM3 KCNF1 AK5 PRRT2 ATP2B2 ATP13A2 STRN4 DIRAS2 DCTN1 BIN1 ZNF580
NELFB ATN1 RP11-1212A22.4 NRSN2 PI4KA SPTBN2 RP11-259P15.1 EPB41L1 RIMS4 RPS12 CTC-329H14.1 NME4 GSK3A RNF220 H2BC3 NDUFV1 FASTK ADORA1 TRMT112P3 FBXO2 NPTX1 SCAND1 P3H4 ARHGAP33 TCEA2

Transcription factor: DEAF1 (DEAF1 transcription factor)
